Organism: Homo sapiens
Source: Gene Ontology annotations
Aspect: biological process
Evidence codes: IBA biological aspect of ancestor; IDA direct assay; IEA electronic annotation; IMP mutant phenotype

Genes annotated directly (11):
- ANKRD27 (ankyrin repeat domain 27): involved in, IEA
- AP1G1 (adaptor related protein complex 1 subunit gamma 1): involved in, IMP (has input TYRP1) PMID:22511774
- AP1M1 (adaptor related protein complex 1 subunit mu 1): involved in, IMP PMID:19841138
- AP3D1 (adaptor related protein complex 3 subunit delta 1): involved in, IMP (has input TYRP1) PMID:22511774
- BLOC1S3 (biogenesis of lysosomal organelles complex 1 subunit 3): involved in, IDA PMID:17182842; IBA
- BLOC1S5 (biogenesis of lysosomal organelles complex 1 subunit 5): involved in, IDA PMID:17182842; IBA
- BLOC1S6 (biogenesis of lysosomal organelles complex 1 subunit 6): involved in, IDA PMID:17182842; IEA
- CD63 (CD63 molecule): involved in, IMP PMID:21962903
- OCA2 (OCA2 melanosomal transmembrane protein): involved in, IEA
- RAB32 (RAB32, member RAS oncogene family): involved in, IMP (has input TYRP1) PMID:22511774; IBA
- RAB38 (RAB38, member RAS oncogene family): involved in, IMP (has input TYRP1) PMID:22511774; IBA

GO term: endosome to melanosome transport
The directed movement of substances from endosomes to the melanosome, a specialised lysosome-related organelle.
Identifier: GO:0035646
Parent terms: is a endosome to pigment granule transport
